Organism: Homo sapiens
Source: miEAA, NPInter mature

microRNAs (81):
hsa-miR-105-3p, hsa-miR-10a-3p, hsa-miR-1182, hsa-miR-1252-5p, hsa-miR-125b-5p, hsa-miR-1275, hsa-miR-142-3p, hsa-miR-148a-3p, hsa-miR-149-3p, hsa-miR-155-3p, hsa-miR-185-3p, hsa-miR-186-3p, hsa-miR-195-3p, hsa-miR-196a-3p, hsa-miR-196b-3p, hsa-miR-198, hsa-miR-20a-3p, hsa-miR-2115-3p, hsa-miR-2116-3p, hsa-miR-219a-2-3p, hsa-miR-223-3p, hsa-miR-2355-5p, hsa-miR-23a-3p, hsa-miR-23b-3p, hsa-miR-28-3p,
hsa-miR-29a-3p, hsa-miR-30a-3p, hsa-miR-30b-3p, hsa-miR-30c-1-3p, hsa-miR-30d-3p, hsa-miR-30e-3p, hsa-miR-31-3p, hsa-miR-3117-3p, hsa-miR-3122, hsa-miR-3147, hsa-miR-3153, hsa-miR-361-3p, hsa-miR-373-3p, hsa-miR-380-3p, hsa-miR-4259, hsa-miR-4280, hsa-miR-4306, hsa-miR-4458, hsa-miR-448, hsa-miR-4500, hsa-miR-450b-3p, hsa-miR-492, hsa-miR-494-3p, hsa-miR-507, hsa-miR-511-5p,
hsa-miR-514a-3p, hsa-miR-514b-3p, hsa-miR-526b-3p, hsa-miR-544a, hsa-miR-548a-5p, hsa-miR-548b-3p, hsa-miR-548c-3p, hsa-miR-548d-3p, hsa-miR-548h-5p, hsa-miR-548i, hsa-miR-548j-5p, hsa-miR-548s, hsa-miR-548w, hsa-miR-548x-3p, hsa-miR-557, hsa-miR-559, hsa-miR-569, hsa-miR-579-3p, hsa-miR-590-3p, hsa-miR-616-3p, hsa-miR-625-3p, hsa-miR-629-3p, hsa-miR-643, hsa-miR-656-3p, hsa-miR-664a-3p,
hsa-miR-670-3p, hsa-miR-769-3p, hsa-miR-770-5p, hsa-miR-892b, hsa-miR-96-3p, hsa-miR-98-5p

microRNA set: BACH1
